GO term: dGTP catabolic process
Species: Xenopus tropicalis
Database: Gene Ontology annotations
Description: The chemical reactions and pathways resulting in the breakdown of dGTP, guanosine triphosphate.
Identifier: GO:0006203
Synonyms: dGTP breakdown; dGTP catabolism; dGTP degradation
Parent terms: is a purine deoxyribonucleotide catabolic process; is a deoxyribonucleoside triphosphate catabolic process; is a purine deoxyribonucleoside triphosphate catabolic process; is a dGTP metabolic process
Aspect: biological process
Evidence codes: IBA biological aspect of ancestor

Genes annotated directly: involved in, IBA (4):
- LOC101730829 (deoxynucleoside triphosphate triphosphohydrolase SAMHD1-like)
- LOC116407927 (deoxynucleoside triphosphate triphosphohydrolase SAMHD1-like)
- nudt15 (nudix hydrolase 15)
- samhd1 (SAM domain and HD domain 1)
